POTEB2 (Homo sapiens): relations recorded in curated interaction databases

POTEB2 interacts with CEP83 (BioGRID) [PMID 28514442, 33961781]; HEXB (BioGRID) [PMID 33961781]; POTEB3 (BioGRID) [PMID 28514442]; REPIN1 (BioGRID) [PMID 28514442, 33961781]; TRIM23 (BioGRID) [PMID 28514442, 33961781].